Compounds and their targets, Probes & Drugs
Organism: Homo sapiens

PD190368: SCN9A (biochemical pActivity 5.57); SCN5A (biochemical pActivity 5.57)
PD190634: SCN9A (biochemical pActivity 5.58)
PD191487: SCN9A (biochemical pActivity 5.58)
PD192241: SCN9A (biochemical pActivity 5.58; cellular pActivity 5.58)
PD189349: SCN9A (biochemical pActivity 5.58; cellular pActivity 5.58); SCN5A (biochemical pActivity 5.32; cellular pActivity 5.32)
PD191015: SCN9A (biochemical pActivity 5.59)
PD191079: SCN9A (biochemical pActivity 5.59)
PD191140: SCN9A (biochemical pActivity 5.59)
PD191155: SCN9A (biochemical pActivity 5.59)
PD191270: SCN9A (biochemical pActivity 5.59)
PD190057: SCN9A (biochemical pActivity 5.59; cellular pActivity 5.58)
PD191933: SCN9A (biochemical pActivity 5.59; cellular pActivity 5.58)
PD190527: SCN9A (biochemical pActivity 5.59; cellular pActivity 5.59)
PD191760: SCN9A (biochemical pActivity 5.59; cellular pActivity 5.59)
PD190227: SCN9A (biochemical pActivity 5.5; cellular pActivity 5.5)
PD190448: SCN9A (biochemical pActivity 5.5; cellular pActivity 5.5)
PD190501: SCN9A (biochemical pActivity 5.5; cellular pActivity 5.5)
PD192269: SCN9A (biochemical pActivity 5.5; cellular pActivity 5.5)
PD189718: SCN9A (biochemical pActivity 5.5; cellular pActivity 5.5); KCNH2 (cellular pActivity 4.58)
PD189394: SCN9A (biochemical pActivity 5.6)
PD189559: SCN9A (biochemical pActivity 5.6)
PD190718: SCN9A (biochemical pActivity 5.6)
PD190743: SCN9A (biochemical pActivity 5.6)
PD190771: SCN9A (biochemical pActivity 5.6)
PD191151: SCN9A (biochemical pActivity 5.6)
PD191152: SCN9A (biochemical pActivity 5.6)
PD191153: SCN9A (biochemical pActivity 5.6)
PD191154: SCN9A (biochemical pActivity 5.6)
PD191491: SCN9A (biochemical pActivity 5.6)
PD190638: SCN9A (biochemical pActivity 5.61)
PD191382: SCN9A (biochemical pActivity 5.61)
PD192274: SCN9A (biochemical pActivity 5.61; cellular pActivity 5.61)
PD190742: SCN9A (biochemical pActivity 5.62)
PD190880: SCN9A (biochemical pActivity 5.62)
PD190883: SCN9A (biochemical pActivity 5.62)
PD190884: SCN9A (biochemical pActivity 5.62)
PD191273: SCN9A (biochemical pActivity 5.62)
PD189201: SCN9A (biochemical pActivity 5.63)
PD190147: SCN9A (biochemical pActivity 5.63)
PD191020: SCN9A (biochemical pActivity 5.63)
